Organism: Homo sapiens
Source: Probes & Drugs

Targets (4):
- KMT2A (lysine methyltransferase 2A): biochemical pActivity 4.9
- LMNA (lamin A/C): biochemical pActivity 4.6
- MAPT (microtubule associated protein tau): biochemical pActivity 4.85
- MEN1 (menin 1): biochemical pActivity 4.9

Compound: WAY-334315
